Compound: minocycline
Species: Homo sapiens
Database: DSigDB
Evidence: approved drug, ChEMBL activity

Targets (6):
- CYP2C19 (cytochrome P450 family 2 subfamily C member 19)
- CYP2C9 (cytochrome P450 family 2 subfamily C member 9)
- CYP2D6 (cytochrome P450 family 2 subfamily D member 6 (gene/pseudogene))
- CYP3A4 (cytochrome P450 family 3 subfamily A member 4)
- CYP1A2 (cytochrome P450 family 1 subfamily A member 2)
- F2RL1 (F2R like trypsin receptor 1)
